Organism: Homo sapiens
Source: miEAA, miRPathDB GO Biological process mature

microRNAs (107):
- hsa-miR-1-3p
- hsa-miR-101-3p
- hsa-miR-106b-5p
- hsa-miR-1181
- hsa-miR-124-3p
- hsa-miR-1246
- hsa-miR-125a-5p
- hsa-miR-125b-1-3p
- hsa-miR-125b-5p
- hsa-miR-126-3p
- hsa-miR-1277-3p
- hsa-miR-128-3p
- hsa-miR-130a-3p
- hsa-miR-130b-3p
- hsa-miR-132-3p
- hsa-miR-133a-3p
- hsa-miR-133b
- hsa-miR-1343-5p
- hsa-miR-135a-5p
- hsa-miR-138-5p
- hsa-miR-139-5p
- hsa-miR-140-5p
- hsa-miR-141-3p
- hsa-miR-144-3p
- hsa-miR-145-5p
- hsa-miR-146a-5p
- hsa-miR-1471
- hsa-miR-148a-3p
- hsa-miR-148b-3p
- hsa-miR-152-3p
- hsa-miR-155-5p
- hsa-miR-15a-5p
- hsa-miR-15b-5p
- hsa-miR-17-5p
- hsa-miR-181a-5p
- hsa-miR-182-5p
- hsa-miR-183-5p
- hsa-miR-184
- hsa-miR-185-5p
- hsa-miR-194-5p
- hsa-miR-195-5p
- hsa-miR-199a-5p
- hsa-miR-19a-3p
- hsa-miR-19b-3p
- hsa-miR-200a-3p
- hsa-miR-200b-3p
- hsa-miR-200c-3p
- hsa-miR-203a-3p
- hsa-miR-204-5p
- hsa-miR-205-5p
- hsa-miR-206
- hsa-miR-20b-5p
- hsa-miR-21-5p
- hsa-miR-214-3p
- hsa-miR-218-5p
- hsa-miR-22-3p
- hsa-miR-221-3p
- hsa-miR-223-3p
- hsa-miR-224-5p
- hsa-miR-26a-5p
- hsa-miR-26b-5p
- hsa-miR-27a-3p
- hsa-miR-27b-3p
- hsa-miR-29a-3p
- hsa-miR-29b-3p
- hsa-miR-29c-3p
- hsa-miR-301b-3p
- hsa-miR-30a-3p
- hsa-miR-30c-5p
- hsa-miR-30e-3p
- hsa-miR-31-5p
- hsa-miR-3175
- hsa-miR-331-3p
- hsa-miR-335-5p
- hsa-miR-34a-5p
- hsa-miR-34c-5p
- hsa-miR-3619-3p
- hsa-miR-3659
- hsa-miR-3690
- hsa-miR-376c-3p
- hsa-miR-424-5p
- hsa-miR-4254
- hsa-miR-429
- hsa-miR-448
- hsa-miR-451a
- hsa-miR-491-5p
- hsa-miR-494-3p
- hsa-miR-497-5p
- hsa-miR-503-5p
- hsa-miR-582-5p
- hsa-miR-583
- hsa-miR-624-3p
- hsa-miR-625-3p
- hsa-miR-646
- hsa-miR-663a
- hsa-miR-6732-5p
- hsa-miR-6755-5p
- hsa-miR-6825-5p
- hsa-miR-6838-5p
- hsa-miR-708-5p
- hsa-miR-744-5p
- hsa-miR-9-5p
- hsa-miR-92a-2-5p
- hsa-miR-939-5p
- hsa-miR-95-5p
- hsa-miR-96-5p
- hsa-miR-98-5p

microRNA set: signal transduction
